developmental pigmentation
Caenorhabditis elegans, Gene Ontology annotations

The developmental process that results in the deposition of coloring matter in an organism, tissue or cell.

Identifier: GO:0048066
Parent terms: is a pigmentation
Aspect: biological process
Evidence codes: IBA biological aspect of ancestor

Genes annotated directly (1):
- W09G3.6 (HPS5-like beta-propeller domain-containing protein;RING-type domain-containing protein): involved in, IBA
